# cyclic hematopoiesis

Organism: Homo sapiens
Source: Alliance of Genome Resources disease annotations
Evidence codes: IAGP association of genotype and phenotype

A rare disease characterized by regular 21-day cyclic fluctuations in the number of blood neutrophils, monocytes, eosinophils, lymphocytes, platelets, and reticulocytes. The recurrent severe neutropenia causes patients to experience periodic symptoms of fever, malaise, mucosal ulcers, and, rarely, life-threatening infections. (OMIM)

Associated genes (1):
- ELANE (elastase, neutrophil expressed): implicated, IAGP PMID:21425445; IAGP

Identifier: DOID:5339
Synonyms: cyclic agranulocytosis; cyclical neutropenia; cyclic leucopenia; cyclic neutropenia; periodic neutropenia
Parent terms: is a neutropenia
